Organism: Bos taurus
Source: Gene Ontology annotations
Aspect: biological process
Evidence codes: IEA electronic annotation; ISS sequence or structural similarity

Genes annotated directly (6):
- RAPGEF2 (Rap guanine nucleotide exchange factor 2): involved in, ISS
- NTRK1 (neurotrophic receptor tyrosine kinase 1): involved in, IEA
- EHD1 (EH domain containing 1): involved in, ISS
- RAP1A (RAP1A, member of RAS oncogene family): involved in, ISS
- CIB1 (calcium and integrin binding 1): involved in, ISS; IEA
- AKT1 (AKT serine/threonine kinase 1): involved in, IEA

Further genes annotated to more specific terms (8):
- BDNF (brain derived neurotrophic factor)
- NGF
- NTF3 (neurotrophin 3)
- NTF4 (neurotrophin 4)
- NTRK2 (neurotrophic receptor tyrosine kinase 2)
- SHOC2 (SHOC2 leucine rich repeat scaffold protein)
- TMEM108 (transmembrane protein 108)
- WASF1 (WASP family member 1)

GO term: cellular response to nerve growth factor stimulus
A process that results in a change in state or activity of a cell (in terms of movement, secretion, enzyme production, gene expression, etc.) as a result of a nerve growth factor stimulus.
Identifier: GO:1990090
Synonyms: cellular response to NGF
Parent terms: is a cellular response to growth factor stimulus; is a response to nerve growth factor
Child terms with annotated genes: nerve growth factor signaling pathway (8); cellular response to brain-derived neurotrophic factor stimulus (3)
